mucositis
Xenopus laevis, Alliance of Genome Resources disease annotations

A gastrointestinal system disease that is characterized by painful inflammation and ulceration of the mucous membranes lining the digestive tract.

Identifier: DOID:0080178
Synonyms: mucositides
Parent terms: is a gastroenteritis; is a mouth disease
Evidence codes: IEA electronic annotation

Associated genes (1):
- gstt1.L (glutathione S-transferase theta 1 L homeolog): implicated via orthology, IEA based on GSTT1 (Hsa)
